Organism: Homo sapiens
Source: Enrichr library Rare Diseases AutoRIF ARCHS4 Predictions
Set type: genes associated with a disease
Resource: https://amp.pharm.mssm.edu/geneshot/

Genes (200):
SETD5 DDX17 USP9X GTF2I TBC1D16 VANGL2 AHCTF1 NCKAP1 SRCAP PCNX1 EIF3A PTK7 YLPM1 SETD2 KMT2C ZNF704 CDON PRKDC ZNF592 CLASP1 LAMC1 PTAR1 CEP350 CCDC14 ALMS1
CKAP5 UBR5 RERE STRN TRIO SCAF8 AFDN SP3 ABL1 AFF4 CTNND1 ASAP1 IGSF3 RAI14 ICE1 UBR4 TENM3 PRPF8 YAP1 NUMA1 TEAD1 PTPRG DAG1 QSER1 FGFR1
KIF13A VPS13D DIDO1 DST BIRC6 MED13 AMOTL1 COL11A1 HUWE1 PCM1 CREBBP CHD7 MACF1 MGA NFAT5 LRP1 ANKRD17 CDC42BPB TEAD2 UBXN7 POLR2A PTPRS TRRAP RYK DCHS1
ARHGAP35 HERC2 COL4A5 BAZ2A PTPN13 RNF169 DYNC1H1 NR2C2 DIP2B KMT2A TNRC6A PANK3 SUPT6H BOD1L1 ROBO1 SPEN POGZ ZMYM4 XPO1 RANBP2 CEMIP2 ZCCHC14 SALL1 MTOR LAMB2
ERBIN MED13L WWC2 RBM33 PHIP SMG1 NF1 CHD4 SFPQ HELZ PRR14L NOTCH2 BRWD1 ENAH WDR26 TCF20 EP400 GSK3B QKI ZC3H11A LRP6 RALGAPB SEC16A WNK1 RCOR2
TPR NAV2 NEO1 KIRREL1 CGNL1 MYH10 RABGAP1 LRRN1 ARID1A EP300 USP34 ZKSCAN8 ILF3 MIB1 HECTD1 HNRNPU SYNE2 EIF4G3 SASH1 CHD1 SP1 DOCK1 HTT SH3PXD2B MTCL2
PLEKHA8 BLTP1 ZNF609 HIP1 JMJD1C NSD1 CHD6 SMAD4 ADGRL2 SH3BP4 EVC PIK3C2A CNOT1 PLCG1 SPAG9 TRIP12 TJP1 GATAD2B ACIN1 TAOK1 ZMYM2 GOLGB1 HECTD4 KDM3B LGR4
FRAS1 USP24 UTRN WDFY3 SRRM2 GAS1 RASSF8 NBPF10 NUFIP2 SNX25 HCFC1 TASOR2 HMCN1 MDN1 PRRC2B TLE1 CACHD1 DICER1 HERC1 TRIM33 SMARCC1 GTF3C1 MPDZ KAT6A MEX3C

Gene set: Rubinstein Taybi like syndrome
